ZBTB12 (zinc finger and BTB domain containing 12)
Homo sapiens, ChEA3 tissue library, endocrine glands

Content: genes co-expressed with the factor in samples of this tissue

Co-expressed genes (300):
U2AF2, PRRC2A, ZNF768, FCF1P2, PSMD3, CANT1, PRKCSH, ISY1-RAB43, REXO4, HIRIP3, GTF2F1, ZNF598, SNPH, FTSJ3, GNB1, ZNF575, TGFBR3L, NELFB, LSM14B, RFXAP, CPLANE2, ARAP3, HDGF, ATXN7L3, NLGN2,
CBX8, RAB35, ZFAND3, CCHCR1, TGFB1, RP13-608F4.5, HSFX1, PPP2R5D, YKT6, ZNF784, EXOC7, SEC24C, RAB41, ZDHHC5, LINGO1, AP2B1, CDC50A, SLC39A7, SMARCD1, VARS1, AATF, TAF15, CBX1, MAGEE1, PRPF19,
ARF3, SCAF1, PPP6R1, GPR143, NCBP2, CENPB, PPP1R11, SRPRA, ASPHD2, SDF4, PRR12, DHX16, ASIC1, FZD2, DNAJC11, SH3KBP1, NFKBIL1, TSLIG3A, ZBTB22, EEF1A1, TEAD3, HNRNPD, MINK1, TSPAN9, SLC39A6,
CSNK1G2, PIAS3, UBTD1, NARS1, DVL1, SEC61A1, SEPTIN9, PIP5K1C, PEX5, FLII, HNRNPA0, MAP4, TIGD4, ZNF865, CDIPT, GNL1, MYO1C, MAPKAP1, EIF3C, CAPNS1, RETREG2, AC006449.1, AC006449.2, TATDN2, CDK11B,
CDK16, CIZ1, HNRNPA2B1, ALCAM, ACTR2, LSM14A, UXS1, PERP, NCSTN, AGPAT1, FOXO3B, NSMF, SERBP1, TIGD3, SHB, DVL3, ODAD4, DND1P1, FBXL19, TSSK5P, UBE2Z, LRRC20, HCG4, HMCES, AIDA,
OGFR, SPRED2, GAA, SLC39A1, TCF3, TRAM1, CTDP1, SMG7, GANAB, EPOP, PRKAR1B, RHOQ, SLAIN2, TRIM28, KCTD17, HNRNPAB, SZRD1, TFE3, PTPA, MCIDAS, TEX261, ITM2C, NFE2L1, FAM120A, TMEM184B,
RAB5C, FBRS, ATXN2L, ARL8A, DNASE1L1, PPM1G, ZBTB4, PHC2, RING1, CEBPG, DAP, UPF1, RAB11FIP3, CTPS1, RIPK1, PXN, SNRNP200, AGRN, UBQLN4, TMEM214, GLYR1, RAB7A, FCHSD1, PRR14, HABP4,
ZNF777, UBALD2, TRIM26, TMEM185B, TEKTIP1, BCAR1, PTMS, METTL13, SCRIB, TMED9, GPR107, SMARCA4, NECTIN2, AAGAB, TOMM20, TBL3, KBTBD4, RAB5B, KHSRP, UBQLN2, LZTS1, SF3A2, ARTN, OR7E14P, GIT1,
RP4-657E11.10, TMEM183A, NHLRC1, INTS1, UBE2E1, SART1, PIGT, BCL9L, SRRM5, GSK3A, KDELR1, ENO2, CTD-2331H12.5, CPTP, CUL4B, SYMPK, SPRYD3, EID2, PDGFC, NDST1, TGOLN2, CEP170B, TNK1, CHST14, GRINA,
NUCB1, RP11-27I1.6, STT3B, HRAS, NACC1, GMIP, YWHAE, THAP4, PGRMC2, ZFP91, CAPG, SMPD2, SCRN1, SF1, PFDN6, XXCOS-LUCA11.5, VANGL2, CSNK1D, CTSZ, C15orf62, PHF23, SMKR1, PPP2R5B, TAF5L, ACTN4,
HNRNPA3, AXIN1, RP11-603B24.2, HSPA1L, RP11-187C18.3, CCNO, TMEM250, STK16, WDR1, FLOT1, GGN, CARM1, DAXX, BASP1, AKT1, TPRG1L, AHCYL1, GDI1, NFKB2, EIF3A, EIF2B5, ZNF512B, RAI1, DIAPH1, SH3GL1,
RIBC2, BCL9, CAPN2, SUPT5H, MYO1B, RAB5A, TMEM54, NKRF, HMGA1P8, TNIP1, CLPTM1L, TOX2, MARVELD1, HDAC7, SLCO4A1, NONO, SH3GLB1, TNIP2, MEF2D, MGAT4B, PCDHGC3, PNPLA6, MTMR1, XKR8, PHF1
